microRNA set: SERTAD3
Species: Homo sapiens
Database: miEAA, NPInter mature

microRNAs (57):
- hsa-miR-103a-2-5p
- hsa-miR-1234-3p
- hsa-miR-125a-3p
- hsa-miR-125b-1-3p
- hsa-miR-1284
- hsa-miR-1321
- hsa-miR-141-3p
- hsa-miR-150-3p
- hsa-miR-151a-3p
- hsa-miR-151b
- hsa-miR-15b-5p
- hsa-miR-1827
- hsa-miR-188-3p
- hsa-miR-18a-3p
- hsa-miR-18b-3p
- hsa-miR-197-3p
- hsa-miR-211-3p
- hsa-miR-221-3p
- hsa-miR-25-3p
- hsa-miR-29b-1-5p
- hsa-miR-29b-2-5p
- hsa-miR-3170
- hsa-miR-3190-5p
- hsa-miR-32-3p
- hsa-miR-339-3p
- hsa-miR-339-5p
- hsa-miR-362-5p
- hsa-miR-363-3p
- hsa-miR-367-3p
- hsa-miR-378c
- hsa-miR-424-5p
- hsa-miR-4254
- hsa-miR-4263
- hsa-miR-4304
- hsa-miR-4319
- hsa-miR-4323
- hsa-miR-4329
- hsa-miR-449b-3p
- hsa-miR-485-3p
- hsa-miR-490-3p
- hsa-miR-491-3p
- hsa-miR-500b-5p
- hsa-miR-513a-3p
- hsa-miR-532-3p
- hsa-miR-544b
- hsa-miR-548o-3p
- hsa-miR-615-3p
- hsa-miR-660-5p
- hsa-miR-661
- hsa-miR-670-3p
- hsa-miR-6866-3p
- hsa-miR-6884-5p
- hsa-miR-760
- hsa-miR-92a-1-5p
- hsa-miR-92b-3p
- hsa-miR-93-3p
- hsa-miR-941
